Disease: severe congenital neutropenia 3
Species: Xenopus laevis
Database: Alliance of Genome Resources disease annotations
Description: A severe congenital neutropenia characterized by bone marrow failure resulting in low numbers of neutrophils, increased susceptibility to bacterial and fungal infections, and increased risk of developing myelodysplastic syndrome or acute myeloid leukemia that has material basis in homozygous or compound heterozygous mutation in the HAX1 gene on chromosome 1q21.3.
Identifier: DOID:0112133
Synonyms: autosomal dominant or sporadic congenital neutropenia; congenital agranulocytosis; infantile agranulocytosis; infantile genetic agranulocytosis; Kostmann's agranulocytosis; Kostmann's syndrome
Parent terms: is a severe congenital neutropenia; is a autosomal recessive disease
Evidence codes: IEA electronic annotation

Associated genes (1):
- hax1.L (HCLS1 associated protein X-1 L homeolog): implicated via orthology, IEA based on HAX1 (Hsa)
